Dental caries
Homo sapiens, Enrichr library DisGeNET

Set type: genes associated with a disease
Resource: https://www.disgenet.org

Genes (169):
ACTN2, ALPL, DMBT1, CRLF1, GLUL, TGFB1, CDH3, CTNND1, TCIRG1, IFT52, MBTPS2, JMJD1C, LPO, FGF3, DMP1, VPS13B, FGFR2, C4BPA, TAS1R2, CXCL8, PRH1, LYZL2, LTF, KRT6A, MAPRE2,
TFIP11, TIMP2, CXCR2, HIRA, LAMA3, AP3B1, PIGA, FERMT1, TNFSF11, CA2, GSS, CNNM4, MMP20, ATXN7L1, SERPINH1, NECTIN1, RBM45, AQP5, PTS, IFIH1, GALNS, CCR6, CARD14, TRPS1, TRAV4,
ABCG2, GNAT3, GJA1, KIF1A, OFD1, IRF5, SEC24C, SEC23A, ADAMTS3, MMP14, SMAD4, LAMB3, MMP1, BCORL1, INHBA, FGFR3, S100B, ATP6V0A2, PKD2, HLA-DRB1, UBE3B, COL7A1, IL4, THOC6, TERC,
ITGB4, ATR, TRPV3, AGA, ATP6V1E1, DEFB1, USB1, GFAP, SFRP4, IL10, KLK4, COL3A1, COX4I2, AJAP1, TBCE, CDKN3, KRT16, NHP2, CAV1, S100A1, AMELX, PAX1, GP1BB, S100A10, PRNP,
ARVCF, UFD1, ERCC6, WRAP53, COL5A1, PEPD, TBX1, PGLYRP2, MMP2, ATP2B3, EP300, FAM111A, TERT, HNP1, MMP13, RBM28, CDH11, KRT75, ADHFE1, RTEL1, RREB1, BCOR, LAMC2, PARN, CCL28,
MUC19, RPS6KA2, TUFT1, ENAM, KRT14, FGF10, TAS2R38, KPNA4, TP53, ADM, RUNX2, DKC1, PDZK1IP1, SLC24A4, VDR, MBL2, COG6, MPPED2, PRDX2, CTSK, KRT6B, CA6, CXCL5, CXCL10, TNF,
ABCB6, CAMP, CCN2, TINF2, MCCC2, NOP10, CTC1, COL17A1, ATP6V1A, ERCC8, TP63, PLEC, IL6, PROM1, KRT17, CXCR1, GLB1, COMT, CDH1
